Structure: premigratory neural crest cell
Species: Danio rerio
Database: Alliance of Genome Resources curated wild-type expression
Description: Cell that is part of the premigratory neural crest population. Will undergo epithelial to mesenchymal transition and delamination to become part of the migratory neural crest.
Identifier: ZFA:0007084
Synonyms: premigratory neural crest cells
Parent terms: is a neural crest cell; part of premigratory neural crest
Child terms with annotated genes: premigratory cranial neural crest cell (2)
Aspect: zebrafish anatomy

Genes expressed here (3):
- sox10 (SRY-box transcription factor 10): (Segmentation:5-9 somites, RNA in situ) PMID:27448281
- cdh1 (cadherin 1, type 1, E-cadherin (epithelial)): (Segmentation:14-19 somites, immunohistochemistry) PMID:30721665
- foxd3 (forkhead box D3): (Segmentation:10-13 somites, RNA in situ) PMID:26121341

Further genes annotated to more specific terms (1):
crestin
